microRNA set: regulation of dendritic spine morphogenesis (GO:0061001)
Species: Mus musculus
Database: miEAA, GO Annotations indirect mature

microRNAs (79):
mmu-miR-325-3p, mmu-miR-181a-5p, mmu-miR-30e-5p, mmu-miR-345-3p, mmu-miR-669a-3p, mmu-miR-466a-3p, mmu-miR-15a-5p, mmu-miR-1195, mmu-miR-297b-3p, mmu-miR-297b-5p, mmu-miR-669h-3p, mmu-miR-374c-5p, mmu-miR-466l-5p, mmu-miR-425-5p, mmu-miR-466k, mmu-miR-448-3p, mmu-miR-301b-3p, mmu-miR-27a-3p, mmu-miR-340-5p, mmu-miR-223-3p, mmu-miR-27b-3p, mmu-miR-540-5p, mmu-miR-18a-5p, mmu-miR-3108-5p, mmu-miR-669o-3p,
mmu-miR-199b-3p, mmu-miR-466o-3p, mmu-miR-19b-3p, mmu-miR-669j, mmu-miR-149-5p, mmu-miR-669k-3p, mmu-miR-329-3p, mmu-miR-872-5p, mmu-miR-3082-5p, mmu-miR-7b-5p, mmu-miR-466m-3p, mmu-miR-467f, mmu-miR-669i, mmu-miR-466d-5p, mmu-miR-297c-5p, mmu-miR-362-5p, mmu-miR-466i-3p, mmu-miR-24-3p, mmu-miR-466i-5p, mmu-miR-205-5p, mmu-miR-653-5p, mmu-miR-344d-3p, mmu-miR-410-3p, mmu-miR-324-3p, mmu-miR-34b-5p,
mmu-miR-466d-3p, mmu-miR-199a-3p, mmu-miR-467g, mmu-miR-541-5p, mmu-miR-2136, mmu-miR-136-5p, mmu-miR-362-3p, mmu-miR-665-3p, mmu-miR-466f-3p, mmu-miR-692, mmu-miR-344e-3p, mmu-miR-297a-5p, mmu-miR-1955-3p, mmu-miR-758-3p, mmu-miR-669f-3p, mmu-miR-3059-5p, mmu-miR-17-5p, mmu-miR-669a-3-3p, mmu-miR-26a-5p, mmu-miR-18b-5p, mmu-miR-9-5p, mmu-miR-672-5p, mmu-miR-3089-5p, mmu-miR-466e-3p, mmu-let-7b-5p,
mmu-miR-804, mmu-miR-694, mmu-miR-673-5p, mmu-miR-3572-3p
